Organism: Drosophila melanogaster
Source: Alliance of Genome Resources curated wild-type expression

Genes expressed here (3):
- Sb (Stubble): (third instar larval stage, RNA in situ) PMID:23749451
- CG15905 (uncharacterized protein): (third instar larval stage, RNA in situ) PMID:23749451
- Vajk3 (Vajk3): (third instar larval stage, RNA in situ) PMID:23749451

Structure: wing anterior compartment
Parts of the wing which develop from the anterior compartment of the wing disc.
Identifier: FBbt:00111626
Parent terms: is a compartment; part of wing
